PMC10361908-10120 2023 1395 MOESM8 ESM.pdf-36-ENSG00000221869 CEBPD
Homo sapiens, Enrichr library Rummagene transcription factors

Study: PMC10361908
Set type: gene sets mined from supplementary tables of open-access papers
Resource: https://rummagene.com/

Genes (28):
- SEMA4D (semaphorin 4D)
- TONSL (tonsoku like, DNA repair protein)
- TICAM2 (TIR domain containing adaptor molecule 2)
- ARHGEF38 (Rho guanine nucleotide exchange factor 38)
- ZSCAN26 (zinc finger and SCAN domain containing 26)
- NHERF2 (NHERF family PDZ scaffold protein 2)
- NANOS1 (nanos C2HC-type zinc finger 1)
- HOPX (HOP homeobox)
- LAMA2 (laminin subunit alpha 2)
- ASRGL1 (asparaginase and isoaspartyl peptidase 1)
- SAG (S-antigen visual arrestin)
- CC2D2A (coiled-coil and C2 domain containing 2A)
- CD33 (CD33 molecule)
- SIGLEC6 (sialic acid binding Ig like lectin 6)
- ALKBH8 (alkB homolog 8, tRNA methyltransferase)
- VPS35L (VPS35 endosomal protein sorting factor like)
- LTB (lymphotoxin beta)
- PGGHG (protein-glucosylgalactosylhydroxylysine glucosidase)
- PAX8 (paired box 8)
- SMIM19 (small integral membrane protein 19)
- NOTUM (notum, palmitoleoyl-protein carboxylesterase)
- GFUS (GDP-L-fucose synthase)
- IFITM1 (interferon induced transmembrane protein 1)
- EIF4E3 (eukaryotic translation initiation factor 4E family member 3)
- ALKBH2 (alkB homolog 2, alpha-ketoglutarate dependent dioxygenase)
- PGAP6 (post-GPI attachment to proteins 6)
- IFITM3 (interferon induced transmembrane protein 3)
- IFI35 (interferon induced protein 35)
